# Cataract congenital with microcornea or slight microphthalmia

Organism: Homo sapiens
Source: Enrichr library Rare Diseases GeneRIF Gene Lists
Set type: genes associated with a disease
Resource: https://www.ncbi.nlm.nih.gov/gene/about-generif

Genes (19):
ABCA3, CRYAA, CRYAB, CRYBA4, CRYBB1, CRYBB2, CRYGC, CRYGD, CYP1B1, FOXC1, GJA8, MAF, MITF, NHS, PAX6, PITX2, PXDN, RAB3GAP1, SOX10
